Meckel syndrome
Rattus norvegicus, Rat Genome Database disease ontology annotations

A ciliopathy that is characterized by renal cystic dysplasia, occipital encephalocele, polydactyly (post axial), hepatic developmental defects, and pulmonary hypoplasia.

Identifier: DOID:0050778
Synonyms: Meckel Gruber syndrome; MKS
Parent terms: is a ciliopathy
Child terms with annotated genes: Meckel syndrome 9 (2); Meckel syndrome 10 (1); Meckel syndrome 11 (1); Meckel syndrome 12 (1); Meckel syndrome 1 (12); Meckel syndrome 2 (1); Meckel syndrome 3 (2); Meckel syndrome 4 (2); Meckel syndrome 5 (1); Meckel syndrome 6 (3); Meckel syndrome 7 (1); Meckel syndrome 8 (1); Meckel syndrome 14 (1); Meckel syndrome 13 (1)
Evidence codes: ISO sequence orthology; ISS sequence or structural similarity

Genes annotated directly (15):
- B9d1 (B9 domain containing 1): ISO from ClinVar PMID:17576681; ISS from MouseDO
- B9d2 (B9 domain containing 2): ISO from ClinVar PMID:25741868
- Cc2d2a (coiled-coil and C2 domain containing 2A): ISO from ClinVar PMID:16199547; ISS from MouseDO
- Cep290 (centrosomal protein 290): ISO from ClinVar PMID:16199547
- Cep55 (centrosomal protein 55): ISS from MouseDO
- Evc2 (EvC ciliary complex subunit 2): ISO from ClinVar PMID:23169490
- Kiaa0586 (KIAA0586 homolog): ISO from ClinVar PMID:25741868
- Mks1 (MKS transition zone complex subunit 1): ISO from ClinVar PMID:16199547; ISO from ClinVar PMID:16415886; ISS from MouseDO
- Rpgrip1l (Rpgrip1-like): ISO from ClinVar PMID:16199547; ISS from MouseDO
- Tbc1d32 (TBC1 domain family, member 32): ISS from MouseDO
- Tctn1 (tectonic family member 1): ISO from ClinVar PMID:16199547
- Tctn2 (tectonic family member 2): ISO from ClinVar PMID:16199547
- Tmem237 (transmembrane protein 237): ISO from ClinVar PMID:25741868
- Tmem67 (transmembrane protein 67): ISO from ClinVar PMID:16199547; ISS from MouseDO
- Txndc15 (thioredoxin domain containing 15): ISO from ClinVar PMID:25741868; ISS from MouseDO

Genes annotated directly: ISO from ClinVar (6):
- Tmem138 (transmembrane protein 138)
- Cimip2b (ciliary microtubule inner protein 2B)
- Cep295 (centrosomal protein 295)
- Tmem17 (transmembrane protein 17)
- Ttc6 (tetratricopeptide repeat domain 6)
- Ccdc172 (coiled-coil domain containing 172)

Further genes annotated to more specific terms (10):
- Tmem67<wpk>
- Nphp3 (nephrocystin 3)
- Tmem216 (transmembrane protein 216)
- Prmt9 (protein arginine methyltransferase 9)
- Rlig1 (RNA 5'-phosphate and 3'-OH ligase 1)
- Tmem218 (transmembrane protein 218)
- Tmem107 (transmembrane protein 107)
- Kif14 (kinesin family member 14)
- Fto (FTO, alpha-ketoglutarate dependent dioxygenase)
- Tmem231 (transmembrane protein 231)
